GO term: mitochondrial DNA metabolic process
Species: Nakaseomyces glabratus CBS 138
Database: Gene Ontology annotations
Description: The chemical reactions and pathways involving mitochondrial DNA.
Identifier: GO:0032042
Synonyms: mitochondrial DNA metabolism; mtDNA metabolic process; mtDNA metabolism
Parent terms: is a DNA metabolic process
Child terms with annotated genes: mitochondrial DNA repair (1)
Aspect: biological process
Evidence codes: IEA electronic annotation

Genes annotated directly (1):
- CAGL0K11506g: acts upstream of or within, IEA

Further genes annotated to more specific terms (1):
- CAGL0L11198g
